# Pulsatile tinnitus

Organism: Homo sapiens
Source: Human Phenotype Ontology gene annotations

Pulsatile tinnitus is generally classified a kind of objective tinnitus, meaning that it is not only audible to the patient but also to the examiner on auscultation of the auditory canal and/or of surrounding structures with use of an auscultation tube or stethoscope. Usually, pulsatile tinnitus is heard as a lower pitched thumping or booming, a rougher blowing sound which is coincidental with respiration, or as a clicking, higher pitched rhythmic sensation.

Genes with this phenotype in their diseases (17):
- DLST (dihydrolipoamide S-succinyltransferase): Hereditary pheochromocytoma-paraganglioma (ORPHA:29072, frequent)
- DNMT3A (DNA methyltransferase 3 alpha): Sporadic pheochromocytoma/secreting paraganglioma (ORPHA:276621, frequent)
- EPAS1 (endothelial PAS domain protein 1): Sporadic pheochromocytoma/secreting paraganglioma (ORPHA:276621, frequent)
- FH (fumarate hydratase): Hereditary pheochromocytoma-paraganglioma (ORPHA:29072, frequent)
- KIF1B (kinesin family member 1B): Hereditary pheochromocytoma-paraganglioma (ORPHA:29072, frequent)
- MAX (MYC associated transcriptional regulator X): Hereditary pheochromocytoma-paraganglioma (ORPHA:29072, frequent)
- MDH2 (malate dehydrogenase 2): Hereditary pheochromocytoma-paraganglioma (ORPHA:29072, frequent)
- NF1 (neurofibromin 1): Hereditary pheochromocytoma-paraganglioma (ORPHA:29072, frequent)
- RET (ret proto-oncogene): Hereditary pheochromocytoma-paraganglioma (ORPHA:29072, frequent); Sporadic pheochromocytoma/secreting paraganglioma (ORPHA:276621, frequent)
- SDHA (succinate dehydrogenase complex flavoprotein subunit A): Hereditary pheochromocytoma-paraganglioma (ORPHA:29072, frequent)
- SDHAF2 (succinate dehydrogenase complex assembly factor 2): pheochromocytoma/paraganglioma syndrome 2 (OMIM:601650); Hereditary pheochromocytoma-paraganglioma (ORPHA:29072, frequent)
- SDHB (succinate dehydrogenase complex iron sulfur subunit B): Hereditary pheochromocytoma-paraganglioma (ORPHA:29072, frequent); Sporadic pheochromocytoma/secreting paraganglioma (ORPHA:276621, frequent); pheochromocytoma/paraganglioma syndrome 4 (OMIM:115310)
- SDHC (succinate dehydrogenase complex subunit C): Hereditary pheochromocytoma-paraganglioma (ORPHA:29072, frequent); pheochromocytoma/paraganglioma syndrome 3 (OMIM:605373)
- SDHD (succinate dehydrogenase complex subunit D): Hereditary pheochromocytoma-paraganglioma (ORPHA:29072, frequent); pheochromocytoma/paraganglioma syndrome 1 (OMIM:168000); Sporadic pheochromocytoma/secreting paraganglioma (ORPHA:276621, frequent)
- SLC25A11 (solute carrier family 25 member 11): Hereditary pheochromocytoma-paraganglioma (ORPHA:29072, frequent)
- TMEM127 (transmembrane protein 127): Hereditary pheochromocytoma-paraganglioma (ORPHA:29072, frequent)
- VHL (von Hippel-Lindau tumor suppressor): Hereditary pheochromocytoma-paraganglioma (ORPHA:29072, frequent); Sporadic pheochromocytoma/secreting paraganglioma (ORPHA:276621, frequent)

Identifier: HP:0008629
Parent terms: is a Tinnitus
